Organism: Sus scrofa
Source: Gene Ontology annotations
Aspect: biological process
Evidence codes: IEA electronic annotation

Genes annotated directly (2):
- JAM3 (junctional adhesion molecule 3): involved in, IEA
- PTGER4 (prostaglandin E receptor 4): involved in, IEA

GO term: negative regulation of integrin activation
Any process that stops, prevents, or reduces the frequency, rate, or extent of integrin activation.
Identifier: GO:0033624
Synonyms: negative regulation of integrin complex activation
Parent terms: is a negative regulation of protein-containing complex assembly; is a regulation of integrin activation
Regulates: negatively regulates integrin activation
